Organism: Homo sapiens
Source: Harmonizome dataset GO Biological Process Annotations 2023
Set type: biological process
Association: gene-biological process associations from curated gene annotations
Measurement: association by literature curation

Genes (50):
DMAC2L ATP6AP2 ATP6V1B2 ATP6V0A1 ATP1A4 TCIRG1 ATP6V1A ATP6AP1 ATP1B1 ATP6V0E1 ATP6V0A2 SLC46A1 ATP12A SLC9A8 ATP6V0D1 NNT ATP1A2 ATP4A ATP6V0B ATP5F1B HVCN1 ATP1A1 NOX5 ATP6V0A4 SLC36A3
SLC36A2 ATP6V1E1 FXYD2 SLC4A11 TMEM175 OTOP3 ATP6V1C1 OTOP1 RNASEK ATP6V1F SLC36A1 ATP1A3 UCP1 ATP6V1D UCP2 ATP6V1B1 ATP5MF ATP6V1H OTOP2 ATP5PO ATP6V0E2 UCP3 COX15 SLC9A1 ATP6V0C

Gene list: proton transmembrane transport
The directed movement of hydrogen ion (proton) across a membrane. (Gene Ontology, GO_1902600)
Link: http://amigo.geneontology.org/amigo/term/GO_1902600
